response to estradiol
Bos taurus, Gene Ontology annotations

Any process that results in a change in state or activity of a cell or an organism (in terms of movement, secretion, enzyme production, gene expression, etc.) as a result of stimulus by estradiol, a C18 steroid hormone hydroxylated at C3 and C17 that acts as a potent estrogen.

Identifier: GO:0032355
Synonyms: response to E2 stimulus; response to estradiol stimulus
Parent terms: is a response to lipid; is a response to oxygen-containing compound
Child terms with annotated genes: cellular response to estradiol stimulus (18)
Aspect: biological process
Evidence codes: IBA biological aspect of ancestor; IDA direct assay; IEA electronic annotation; ISS sequence or structural similarity

Genes annotated directly (8):
- LALBA (lactalbumin alpha): involved in, IDA (occurs in mammary gland; happens during lactation) PMID:3585228
- CSN1S2 (casein alpha-S2): involved in, IDA (occurs in mammary gland; happens during lactation) PMID:3585228
- CTNNB1 (catenin beta 1): involved in, ISS
- CSN3 (casein kappa): involved in, IDA (occurs in mammary gland; happens during lactation) PMID:3585228
- CYP19A1 (cytochrome P450 family 19 subfamily A member 1): involved in, IBA
- TGFB1 (transforming growth factor beta 1): involved in, IEA; ISS
- CSN2 (casein beta): involved in, IDA (occurs in mammary gland; happens during lactation) PMID:3585228
- CSN1S1 (casein alpha s1): involved in, IDA (occurs in mammary gland; happens during lactation) PMID:3585228; IBA

Genes annotated directly: involved in, IEA (5):
ESR1, F1MNS7, PTGFR, STAT3, STAT5B

Further genes annotated to more specific terms (17):
EGFR, GPER1, H2AZ1, SSTR2, KAT5, MYOG, RUVBL2, SSTR1, MYOD1, ZNF703, A0AAF6ZDH4, NRIP1, RAMP3, ESR2, CCDC62, NCOA3, POU4F1
